Waldenstroms Macroglobulinemia WM
Homo sapiens, Enrichr library MAGMA Drugs and Diseases

Set type: genes mapped to variants associated with a trait
Resource: https://github.com/nybell/drugsets/tree/main/DATA/GENESETS

Genes (23):
ATM BLK BMX BTK CYP2D6 EGFR ERBB2 ERBB4 FYN HCK ITK JAK3 LCK LYN MYC MYD88 PLCG2 SMAD3 SRC TEC TP53 TXK YES1
